Organism: Homo sapiens
Source: Harmonizome dataset HMDB Metabolites of Enzymes
Set type: metabolite
Association: protein-metabolite associations by manual literature curation
Measurement: association by literature curation

Genes (34):
- APOA1 (apolipoprotein A1)
- APOA4 (apolipoprotein A4)
- APOA5 (apolipoprotein A5)
- APOB (apolipoprotein B)
- APOC3 (apolipoprotein C3)
- APOE (apolipoprotein E)
- CD36 (CD36 molecule (CD36 blood group))
- CEL (carboxyl ester lipase)
- CES1 (carboxylesterase 1)
- CETP (cholesteryl ester transfer protein)
- CPT1A (carnitine palmitoyltransferase 1A)
- CPT1B (carnitine palmitoyltransferase 1B)
- CPT2 (carnitine palmitoyltransferase 2)
- DGAT1 (diacylglycerol O-acyltransferase 1)
- DGAT2 (diacylglycerol O-acyltransferase 2)
- LIPA (lipase A, lysosomal acid type)
- LIPC (lipase C, hepatic type)
- LIPE (lipase E, hormone sensitive type)
- LIPF (lipase F, gastric type)
- LIPG (lipase G, endothelial type)
- LPL (lipoprotein lipase)
- MGLL (monoglyceride lipase)
- MOGAT1 (monoacylglycerol O-acyltransferase 1)
- MOGAT2 (monoacylglycerol O-acyltransferase 2)
- MOGAT3 (monoacylglycerol O-acyltransferase 3)
- MTTP (microsomal triglyceride transfer protein)
- P4HB (prolyl 4-hydroxylase subunit beta)
- PLB1 (phospholipase B1)
- PNLIP (pancreatic lipase)
- PNLIPRP1 (pancreatic lipase related protein 1)
- PNLIPRP2 (pancreatic lipase related protein 2 (gene/pseudogene))
- PNPLA3 (patatin like domain 3, 1-acylglycerol-3-phosphate O-acyltransferase)
- PNPLA4 (patatin like domain 4, phospholipase and triacylglycerol lipase)
- SLC27A1 (solute carrier family 27 member 1)

Gene list: TG(20:3n6/20:2n6/22:4(7Z,10Z,13Z,16Z))
Link: http://www.hmdb.ca/metabolites/HMDB53860
